# primary ciliary dyskinesia 19

Organism: Homo sapiens
Source: Alliance of Genome Resources disease annotations
Evidence codes: IAGP association of genotype and phenotype; IEA electronic annotation

A primary ciliary dyskinesia that is characterized by autosomal recessive inheritance with outer and inner dynein arm defect, chronic sinopulmonary infections, asthenospermia, and immotile cilia and has material basis in homozygous mutation in the LRRC6 gene on chromosome 8q24.

Associated genes (1):
- DNAAF11 (dynein axonemal assembly factor 11): implicated via orthology, IEA based on Dnaaf11 (Mmu) | implicated, IAGP

Identifier: DOID:0110608
Synonyms: CILD19; DNAAF11-RELATED CONDITION; primary ciliary dyskinesia 19 with or without situs inversus
Parent terms: is a primary ciliary dyskinesia
